viable (part 17 of 28)
Candida albicans SC5314, Candida Genome Database phenotype annotations

The ability to grow under standard growth conditions. For S. cerevisiae, this means that visible colonies are formed from single cells on complete glucose medium (YPD) plates at 30 deg C under normal atmospheric conditions.

Identifier: APO:0000113
Parent terms: is a essentiality
Child terms with annotated genes: viable (caspofungin) (8); viable (L-lysine) (1); viable (fluconazole) (1); viable (adenine) (1)
Aspect: observable

Genes whose perturbation gives this phenotype, continued:
- CAALFM_C503470CA: null, homozygous diploid, systematic mutation set PMID:20543849; null, haploid, large-scale survey, synthetic complete medium (SDC), 30 deg PMID:30377286
- PBP2: null, heterozygous diploid, large-scale survey PMID:17604452; repressible, homozygous diploid, large-scale survey, under repressive conditions PMID:34764269
- HGT18: null, heterozygous diploid, large-scale survey PMID:17604452; null, haploid, large-scale survey, synthetic complete medium (SDC), 30 deg PMID:30377286
- CAALFM_C405740CA: null, haploid, large-scale survey, synthetic complete medium (SDC), 30 deg PMID:30377286
- HIS7: null, heterozygous diploid, large-scale survey PMID:17604452; null, haploid, large-scale survey, synthetic complete medium (SDC), 30 deg PMID:30377286
- ASH1: repressible, homozygous diploid, large-scale survey, under repressive conditions PMID:34764269; null, haploid, large-scale survey, synthetic complete medium (SDC), 30 deg PMID:30377286; null, heterozygous diploid, classical genetics PMID:12446785; 3 more
- GFA1: reduction of function, heterozygous diploid, classical genetics PMID:15158264; null, heterozygous diploid, large-scale survey PMID:17604452; null, heterozygous diploid, classical genetics PMID:15158264
- DPM2: repressible, heterozygous diploid, classical genetics, repressing conditions (doxycycline) PMID:26299246
- PDA1 (pyruvate dehydrogenase (acetyl-transferring) subunit E1 alpha): null, haploid, large-scale survey, synthetic complete medium (SDC), 30 deg PMID:30377286; null, heterozygous diploid, large-scale survey PMID:17604452
- LPG20: null, homozygous diploid, systematic mutation set PMID:14663094; null, heterozygous diploid, large-scale survey PMID:17604452; null, haploid, large-scale survey, synthetic complete medium (SDC), 30 deg PMID:30377286
- RLI1: null, heterozygous diploid, large-scale survey PMID:17604452
- PHR2: null, homozygous diploid, classical genetics PMID:9315654; null, heterozygous diploid, large-scale survey PMID:17604452; null, homozygous diploid, classical genetics PMID:10559174
- SAP2: overexpression, heterozygous diploid, classical genetics PMID:9720053; null, haploid, large-scale survey, synthetic complete medium (SDC), 30 deg PMID:30377286; null, homozygous diploid, classical genetics PMID:12028383; 5 more
- CAALFM_C111960CA: null, haploid, large-scale survey, synthetic complete medium (SDC), 30 deg PMID:30377286
- HMT1: null, heterozygous diploid, large-scale survey PMID:17604452; null, haploid, large-scale survey, synthetic complete medium (SDC), 30 deg PMID:30377286; repressible, homozygous diploid, large-scale survey, under repressive conditions PMID:34764269; 1 more
- CAALFM_C307760CA (uncharacterized protein): null, haploid, large-scale survey, synthetic complete medium (SDC), 30 deg PMID:30377286
- CAALFM_C406650WA: null, haploid, large-scale survey, synthetic complete medium (SDC), 30 deg PMID:30377286
- TLO1: null, homozygous diploid, classical genetics PMID:38048294
- CAALFM_C107990CA: null, haploid, large-scale survey, synthetic complete medium (SDC), 30 deg PMID:30377286
- CAALFM_C102270CA: null, haploid, large-scale survey, synthetic complete medium (SDC), 30 deg PMID:30377286
- CAALFM_C501020CA: null, haploid, large-scale survey, synthetic complete medium (SDC), 30 deg PMID:30377286
- GAL7: null, heterozygous diploid, large-scale survey PMID:17604452; null, haploid, large-scale survey, synthetic complete medium (SDC), 30 deg PMID:30377286
- CAALFM_C405890WA: null, haploid, large-scale survey, synthetic complete medium (SDC), 30 deg PMID:30377286; null, homozygous diploid, systematic mutation set PMID:20543849; null, homozygous diploid, systematic mutation set PMID:14663094; 1 more
- ZNC1: null, homozygous diploid, classical genetics, insertion mutant, independent BWP17 and SN152 deletion mutants also tested PMID:22359502; null, haploid, large-scale survey, synthetic complete medium (SDC), 30 deg PMID:30377286; repressible, homozygous diploid, large-scale survey, under repressive conditions PMID:34764269; 4 more
- NAB3: null, heterozygous diploid, large-scale survey PMID:17604452; null, haploid, large-scale survey, synthetic complete medium (SDC), 30 deg PMID:30377286
- CAALFM_C304450CA (uncharacterized protein): null, haploid, large-scale survey, synthetic complete medium (SDC), 30 deg PMID:30377286
- CAALFM_C207920WA: null, haploid, large-scale survey, synthetic complete medium (SDC), 30 deg PMID:30377286
- CAALFM_CR00660WA: null, heterozygous diploid, large-scale survey PMID:17604452; null, haploid, large-scale survey, synthetic complete medium (SDC), 30 deg PMID:30377286
- CAALFM_CR03260WA: null, haploid, large-scale survey, synthetic complete medium (SDC), 30 deg PMID:30377286; null, homozygous diploid, systematic mutation set PMID:20141603
- CDC11: null, homozygous diploid, classical genetics PMID:12181342; null, homozygous diploid, classical genetics PMID:12819094; null, heterozygous diploid, classical genetics PMID:12819094; 2 more
- GPI14: null, heterozygous diploid, large-scale survey PMID:17604452
- CAALFM_C107650WA: null, haploid, large-scale survey, synthetic complete medium (SDC), 30 deg PMID:30377286
- MED10: null, heterozygous diploid, large-scale survey PMID:17604452
- HRK1 (putative serine/threonine protein kinase): repressible, homozygous diploid, large-scale survey, under repressive conditions PMID:34764269; null, heterozygous diploid, large-scale survey PMID:17604452; null, haploid, large-scale survey, synthetic complete medium (SDC), 30 deg PMID:30377286
- CLB2: null, heterozygous diploid, classical genetics PMID:15888543; null, heterozygous diploid, large-scale survey PMID:17604452
- CAALFM_C206490WA: null, haploid, large-scale survey, synthetic complete medium (SDC), 30 deg PMID:30377286; null, heterozygous diploid, large-scale survey PMID:17604452
- CAALFM_CR09830WA: null, homozygous diploid, systematic mutation set PMID:20543849; null, haploid, large-scale survey, synthetic complete medium (SDC), 30 deg PMID:30377286
- FLO8: repressible, homozygous diploid, large-scale survey, under repressive conditions PMID:34764269; null, haploid, large-scale survey, synthetic complete medium (SDC), 30 deg PMID:30377286; null, heterozygous diploid, classical genetics PMID:16267276; 2 more
- CAALFM_CR08350WA: null, haploid, large-scale survey, synthetic complete medium (SDC), 30 deg PMID:30377286
- RIX7: null, heterozygous diploid, large-scale survey PMID:17604452
- CAALFM_C505360CA: null, haploid, large-scale survey, synthetic complete medium (SDC), 30 deg PMID:30377286; null, haploid, classical genetics PMID:28919409; null, heterozygous diploid, large-scale survey PMID:17604452
- CIR1: null, haploid, large-scale survey, synthetic complete medium (SDC), 30 deg PMID:30377286
- CAALFM_CR05500CA: null, haploid, large-scale survey, synthetic complete medium (SDC), 30 deg PMID:30377286
- ARO4: null, haploid, large-scale survey, synthetic complete medium (SDC), 30 deg PMID:30377286; null, heterozygous diploid, large-scale survey PMID:17604452
- CAALFM_C112040WA: repressible, homozygous diploid, large-scale survey, under repressive conditions PMID:34764269
- CAALFM_C111110CA: null, haploid, large-scale survey, synthetic complete medium (SDC), 30 deg PMID:30377286
- ENA2: null, heterozygous diploid, large-scale survey PMID:17604452; null, haploid, large-scale survey, synthetic complete medium (SDC), 30 deg PMID:30377286
- CAALFM_C403400WA (uncharacterized protein): null, haploid, large-scale survey, synthetic complete medium (SDC), 30 deg PMID:30377286
- CAALFM_C600890WA (uncharacterized protein): null, haploid, large-scale survey, synthetic complete medium (SDC), 30 deg PMID:30377286; null, heterozygous diploid, large-scale survey PMID:17604452
- CAALFM_CR02970CA: null, heterozygous diploid, large-scale survey PMID:17604452
- CAALFM_C107640CA: null, homozygous diploid, systematic mutation set PMID:20543849; null, haploid, large-scale survey, synthetic complete medium (SDC), 30 deg PMID:30377286
- CAALFM_C602680WA (SNAP receptor): repressible, homozygous diploid, large-scale survey, under repressive conditions PMID:34764269
- RHD3 (Rhd3p): null, homozygous diploid, classical genetics PMID:20533408; repressible, homozygous diploid, large-scale survey, under repressive conditions PMID:34764269; null, haploid, large-scale survey, synthetic complete medium (SDC), 30 deg PMID:30377286
- SNF5: null, homozygous diploid, classical genetics, insertion mutant, independent BWP17 deletion mutant and complemented strains also tested PMID:22359502; null, haploid, large-scale survey, synthetic complete medium (SDC), 30 deg PMID:30377286
- GAL1: unspecified, unknown ploidy, classical genetics, presumed gal1 mutations PMID:1563045; repressible, homozygous diploid, large-scale survey, under repressive conditions PMID:34764269; unspecified, unknown ploidy, classical genetics PMID:1563045; 2 more
- NOP6: null, haploid, large-scale survey, synthetic complete medium (SDC), 30 deg PMID:30377286
- HET1: null, haploid, large-scale survey, synthetic complete medium (SDC), 30 deg PMID:30377286; null, homozygous diploid, systematic mutation set PMID:20543849; null, heterozygous diploid, large-scale survey PMID:17604452
- CAALFM_C113280CA: null, heterozygous diploid, large-scale survey PMID:17604452
- CAALFM_C207080CA: null, haploid, large-scale survey, synthetic complete medium (SDC), 30 deg PMID:30377286
- ADAEC (Adaecp): repressible, homozygous diploid, large-scale survey, under repressive conditions PMID:34764269; null, haploid, large-scale survey, synthetic complete medium (SDC), 30 deg PMID:30377286
- CAALFM_CR00870CA: null, heterozygous diploid, large-scale survey PMID:17604452; null, haploid, large-scale survey, synthetic complete medium (SDC), 30 deg PMID:30377286
- CAALFM_C303860WA: null, haploid, large-scale survey, synthetic complete medium (SDC), 30 deg PMID:30377286
- CAALFM_C702130WA (short-chain dehydrogenase/reductase): null, homozygous diploid, systematic mutation set PMID:20543849; null, haploid, large-scale survey, synthetic complete medium (SDC), 30 deg PMID:30377286; null, heterozygous diploid, large-scale survey PMID:17604452
- DOT5: null, haploid, large-scale survey, synthetic complete medium (SDC), 30 deg PMID:30377286
- CAALFM_CR08440WA: null, haploid, large-scale survey, synthetic complete medium (SDC), 30 deg PMID:30377286
- PGA4: null, haploid, large-scale survey, synthetic complete medium (SDC), 30 deg PMID:30377286; null, homozygous diploid, systematic mutation set PMID:20543849; null, homozygous diploid, classical genetics PMID:18765290; 2 more
- CAALFM_C102780WA: null, heterozygous diploid, large-scale survey PMID:17604452; null, haploid, large-scale survey, synthetic complete medium (SDC), 30 deg PMID:30377286
- FPK1: null, homozygous diploid, classical genetics PMID:37561787; null, haploid, large-scale survey, synthetic complete medium (SDC), 30 deg PMID:30377286; repressible, homozygous diploid, large-scale survey, under repressive conditions PMID:34764269
- HPA2: null, haploid, large-scale survey, synthetic complete medium (SDC), 30 deg PMID:30377286; null, homozygous diploid, classical genetics PMID:19555456
- DED81: null, heterozygous diploid, large-scale survey PMID:17604452
- CAALFM_C703480WA: null, haploid, large-scale survey, synthetic complete medium (SDC), 30 deg PMID:30377286; null, heterozygous diploid, large-scale survey PMID:17604452; null, homozygous diploid, classical genetics PMID:19779551
- MUM2: null, haploid, large-scale survey, synthetic complete medium (SDC), 30 deg PMID:30377286; repressible, homozygous diploid, large-scale survey, under repressive conditions PMID:34764269
- CAALFM_CR10640WA: null, haploid, large-scale survey, synthetic complete medium (SDC), 30 deg PMID:30377286; null, heterozygous diploid, large-scale survey PMID:17604452
- CAALFM_C103490WA: null, heterozygous diploid, large-scale survey PMID:17604452; null, haploid, large-scale survey, synthetic complete medium (SDC), 30 deg PMID:30377286
- PDX3: repressible, homozygous diploid, large-scale survey, under repressive conditions PMID:34764269; null, haploid, large-scale survey, synthetic complete medium (SDC), 30 deg PMID:30377286; null, heterozygous diploid, large-scale survey PMID:17604452
- SCL1: null, heterozygous diploid, large-scale survey PMID:17604452
- HHF1: null, homozygous diploid, classical genetics PMID:20498713; null, haploid, large-scale survey, synthetic complete medium (SDC), 30 deg PMID:30377286; null, homozygous diploid, classical genetics PMID:38000336
- C1_04250C_A: repressible, homozygous diploid, large-scale survey, under repressive conditions PMID:34764269
- MET6 (5-methyltetrahydropteroyltriglutamate-homocysteine S-methyltransferase): null, heterozygous diploid, classical genetics PMID:17935688
- CAALFM_C504860CA: null, haploid, large-scale survey, synthetic complete medium (SDC), 30 deg PMID:30377286; null, heterozygous diploid, large-scale survey PMID:17604452
- YSA1: repressible, homozygous diploid, large-scale survey, under repressive conditions PMID:34764269; null, haploid, large-scale survey, synthetic complete medium (SDC), 30 deg PMID:30377286
- CAALFM_C205520WA: null, haploid, large-scale survey, synthetic complete medium (SDC), 30 deg PMID:30377286
- CAALFM_C109550WA: null, haploid, large-scale survey, synthetic complete medium (SDC), 30 deg PMID:30377286
- RAD2: null, heterozygous diploid, large-scale survey PMID:17604452; null, homozygous diploid, classical genetics PMID:37080389; null, haploid, large-scale survey, synthetic complete medium (SDC), 30 deg PMID:30377286; 1 more
- GTT1: null, haploid, large-scale survey, synthetic complete medium (SDC), 30 deg PMID:30377286
- GLX3: null, homozygous diploid, classical genetics PMID:24302734; null, haploid, large-scale survey, synthetic complete medium (SDC), 30 deg PMID:30377286; null, heterozygous diploid, large-scale survey PMID:17604452
- FUN30: null, haploid, large-scale survey, synthetic complete medium (SDC), 30 deg PMID:30377286; null, homozygous diploid, classical genetics PMID:36896644
- CAALFM_CR05800CA: null, haploid, large-scale survey, synthetic complete medium (SDC), 30 deg PMID:30377286
- CAALFM_C106500WA: null, haploid, large-scale survey, synthetic complete medium (SDC), 30 deg PMID:30377286
- CAALFM_C600940CA: null, haploid, large-scale survey, synthetic complete medium (SDC), 30 deg PMID:30377286; null, homozygous diploid, systematic mutation set PMID:20543849
- VPS3: null, homozygous diploid, classical genetics PMID:40083411; null, haploid, large-scale survey, synthetic complete medium (SDC), 30 deg PMID:30377286
- MLS1 (malate synthase): null, haploid, large-scale survey, synthetic complete medium (SDC), 30 deg PMID:30377286; null, heterozygous diploid, large-scale survey PMID:17604452
- CAALFM_CR03250CA: null, haploid, large-scale survey, synthetic complete medium (SDC), 30 deg PMID:30377286
- ZCF26: null, homozygous diploid, systematic mutation set PMID:20543849; null, heterozygous diploid, large-scale survey PMID:17604452; null, haploid, large-scale survey, synthetic complete medium (SDC), 30 deg PMID:30377286; 1 more
- CAALFM_C305120CA: null, haploid, large-scale survey, synthetic complete medium (SDC), 30 deg PMID:30377286
- TIF4631: overexpression, heterozygous diploid, classical genetics PMID:16212935
- IFA38: null, heterozygous diploid, large-scale survey PMID:17604452; null, haploid, large-scale survey, synthetic complete medium (SDC), 30 deg PMID:30377286
- CPR3: null, haploid, large-scale survey, synthetic complete medium (SDC), 30 deg PMID:30377286
- PEX22: null, haploid, large-scale survey, synthetic complete medium (SDC), 30 deg PMID:30377286
- RIX1: null, heterozygous diploid, large-scale survey PMID:17604452
- SIS1: null, haploid, large-scale survey, synthetic complete medium (SDC), 30 deg PMID:30377286; null, heterozygous diploid, large-scale survey PMID:17604452
- LHP1: null, haploid, large-scale survey, synthetic complete medium (SDC), 30 deg PMID:30377286
- CAALFM_C205980CA: null, haploid, large-scale survey, synthetic complete medium (SDC), 30 deg PMID:30377286
- CAALFM_C702420CA: null, haploid, large-scale survey, synthetic complete medium (SDC), 30 deg PMID:30377286
- NIP7: null, heterozygous diploid, large-scale survey PMID:17604452
- ISC1: repressible, homozygous diploid, large-scale survey, under repressive conditions PMID:34764269; null, homozygous diploid, systematic mutation set PMID:14663094; null, heterozygous diploid, large-scale survey PMID:17604452; 1 more
- CAALFM_C600230WA: null, haploid, large-scale survey, synthetic complete medium (SDC), 30 deg PMID:30377286
- URA3: null, haploid, large-scale survey, synthetic complete medium (SDC), 30 deg PMID:30377286; null, homozygous diploid, classical genetics PMID:3031459; null, heterozygous diploid, classical genetics PMID:8349105; 3 more
- CAALFM_C403780CA: repressible, homozygous diploid, large-scale survey, under repressive conditions PMID:34764269; null, haploid, large-scale survey, synthetic complete medium (SDC), 30 deg PMID:30377286; null, homozygous diploid, systematic mutation set PMID:20141603; 1 more
- ULP1: null, haploid, large-scale survey, synthetic complete medium (SDC), 30 deg PMID:30377286
- CAALFM_C113060CA: null, heterozygous diploid, large-scale survey PMID:17604452
- CAALFM_C105010CA: null, heterozygous diploid, large-scale survey PMID:17604452; null, haploid, large-scale survey, synthetic complete medium (SDC), 30 deg PMID:30377286
- CAALFM_C105540CA: null, homozygous diploid, systematic mutation set PMID:14663094; null, homozygous diploid, classical genetics PMID:31239372; null, haploid, large-scale survey, synthetic complete medium (SDC), 30 deg PMID:30377286
- ARE2: null, heterozygous diploid, large-scale survey PMID:17604452; null, haploid, large-scale survey, synthetic complete medium (SDC), 30 deg PMID:30377286
- CAALFM_CR03470WA: null, haploid, large-scale survey, synthetic complete medium (SDC), 30 deg PMID:30377286
- FMP27 (Fmp27p): null, homozygous diploid, systematic mutation set PMID:20543849; null, haploid, large-scale survey, synthetic complete medium (SDC), 30 deg PMID:30377286; null, heterozygous diploid, large-scale survey PMID:17604452; 1 more
- TLO11: null, homozygous diploid, classical genetics PMID:38048294
- ZCF30: null, homozygous diploid, classical genetics PMID:22073120; repressible, homozygous diploid, large-scale survey, under repressive conditions PMID:34764269; null, haploid, large-scale survey, synthetic complete medium (SDC), 30 deg PMID:30377286; 2 more
- GRR1: null, heterozygous diploid, large-scale survey PMID:17604452; null, homozygous diploid, classical genetics PMID:16730201; null, homozygous diploid, systematic mutation set PMID:20543849; 1 more
- CAALFM_C102390WA: null, heterozygous diploid, large-scale survey PMID:17604452; null, haploid, large-scale survey, synthetic complete medium (SDC), 30 deg PMID:30377286
- CAALFM_CR10180WA: null, haploid, large-scale survey, synthetic complete medium (SDC), 30 deg PMID:30377286; null, heterozygous diploid, large-scale survey PMID:17604452
- NUP188: null, heterozygous diploid, large-scale survey PMID:17604452; repressible, homozygous diploid, large-scale survey, under repressive conditions PMID:34764269
- RAD4: repressible, homozygous diploid, large-scale survey, under repressive conditions PMID:34764269; null, haploid, large-scale survey, synthetic complete medium (SDC), 30 deg PMID:30377286; null, heterozygous diploid, large-scale survey PMID:17604452
- CAALFM_CR02300CA (uncharacterized protein): null, haploid, large-scale survey, synthetic complete medium (SDC), 30 deg PMID:30377286
- CAS5: null, homozygous diploid, systematic mutation set PMID:15964282; null, homozygous diploid, classical genetics PMID:19463063; null, homozygous diploid, classical genetics PMID:16552442; 4 more
- MRT4: null, heterozygous diploid, large-scale survey PMID:17604452
- CAALFM_C113270WA: null, heterozygous diploid, large-scale survey PMID:17604452; null, haploid, large-scale survey, synthetic complete medium (SDC), 30 deg PMID:30377286
- CAALFM_C109540WA (uncharacterized protein): null, haploid, large-scale survey, synthetic complete medium (SDC), 30 deg PMID:30377286
- CAALFM_C504950CA: null, haploid, large-scale survey, synthetic complete medium (SDC), 30 deg PMID:30377286; null, heterozygous diploid, large-scale survey PMID:17604452
- TPO3: null, haploid, large-scale survey, synthetic complete medium (SDC), 30 deg PMID:30377286; null, heterozygous diploid, large-scale survey PMID:17604452
- CAALFM_C210830WA: null, haploid, large-scale survey, synthetic complete medium (SDC), 30 deg PMID:30377286
- FPG1: null, haploid, large-scale survey, synthetic complete medium (SDC), 30 deg PMID:30377286; null, heterozygous diploid, large-scale survey PMID:17604452; null, homozygous diploid, systematic mutation set PMID:20543849
- UBC9: null, heterozygous diploid, large-scale survey PMID:17604452; null, haploid, large-scale survey, synthetic complete medium (SDC), 30 deg PMID:30377286
- CAALFM_C404160WA: null, haploid, large-scale survey, synthetic complete medium (SDC), 30 deg PMID:30377286; null, heterozygous diploid, large-scale survey PMID:17604452
- MTLA1: null, homozygous diploid, systematic mutation set PMID:20543849; null, haploid, large-scale survey, synthetic complete medium (SDC), 30 deg PMID:30377286; null, homozygous diploid, classical genetics, strain is an a/alpha heterozygote PMID:17555440; 1 more
- CDC39: null, homozygous diploid, systematic mutation set PMID:20141603
- CAALFM_C209070CA: null, homozygous diploid, systematic mutation set PMID:20543849; null, haploid, large-scale survey, synthetic complete medium (SDC), 30 deg PMID:30377286
- ZCF24: null, haploid, large-scale survey, synthetic complete medium (SDC), 30 deg PMID:30377286; null, heterozygous diploid, large-scale survey PMID:17604452; null, homozygous diploid, systematic mutation set PMID:20543849
- CAALFM_C304040WA: null, haploid, large-scale survey, synthetic complete medium (SDC), 30 deg PMID:30377286
- PEX1: null, heterozygous diploid, large-scale survey PMID:17604452; null, homozygous diploid, classical genetics PMID:27473887; null, haploid, large-scale survey, synthetic complete medium (SDC), 30 deg PMID:30377286
- PUP1: null, heterozygous diploid, large-scale survey PMID:17604452
- MED22: null, heterozygous diploid, large-scale survey PMID:17604452
- CDR3: overexpression, aneuploid, classical genetics PMID:9393682; null, haploid, large-scale survey, synthetic complete medium (SDC), 30 deg PMID:30377286; null, homozygous diploid, classical genetics, wild-type growth rate PMID:9393682; 1 more
- RFC1: null, heterozygous diploid, large-scale survey PMID:17604452
- CAALFM_C700760CA: null, haploid, large-scale survey, synthetic complete medium (SDC), 30 deg PMID:30377286
- RSP5: null, heterozygous diploid, large-scale survey PMID:17604452
- AKL1: repressible, homozygous diploid, large-scale survey, under repressive conditions PMID:34764269; null, haploid, large-scale survey, synthetic complete medium (SDC), 30 deg PMID:30377286; null, heterozygous diploid, large-scale survey PMID:17604452
- CAALFM_C103410WA: null, heterozygous diploid, large-scale survey PMID:17604452; null, haploid, large-scale survey, synthetic complete medium (SDC), 30 deg PMID:30377286
- CAALFM_C601870CA: null, haploid, large-scale survey, synthetic complete medium (SDC), 30 deg PMID:30377286; null, homozygous diploid, systematic mutation set PMID:20543849; null, heterozygous diploid, large-scale survey PMID:17604452
- SPC2: null, haploid, large-scale survey, synthetic complete medium (SDC), 30 deg PMID:30377286
- RIM101 (alkaline-responsive transcriptional regulator): null, heterozygous diploid, classical genetics PMID:10629054; null, heterozygous diploid, classical genetics PMID:10620776; null, heterozygous diploid, classical genetics PMID:10601210; 12 more
- CAALFM_C110540CA: null, homozygous diploid, systematic mutation set PMID:20543849; null, homozygous diploid, systematic mutation set PMID:14663094; null, haploid, large-scale survey, synthetic complete medium (SDC), 30 deg PMID:30377286
- CAALFM_C208520CA: null, haploid, large-scale survey, synthetic complete medium (SDC), 30 deg PMID:30377286
- CAALFM_CR06650CA: null, haploid, large-scale survey, synthetic complete medium (SDC), 30 deg PMID:30377286
- IMH3: null, heterozygous diploid, classical genetics PMID:15665003; overexpression, aneuploid, classical genetics PMID:15034753
- CAALFM_CR10230WA: null, haploid, large-scale survey, synthetic complete medium (SDC), 30 deg PMID:30377286
- CAALFM_CR02060WA: null, haploid, large-scale survey, synthetic complete medium (SDC), 30 deg PMID:30377286
- HWP1: null, homozygous diploid, classical genetics PMID:15042589; null, haploid, large-scale survey, synthetic complete medium (SDC), 30 deg PMID:30377286
- PLB1: null, haploid, large-scale survey, synthetic complete medium (SDC), 30 deg PMID:30377286; repressible, heterozygous diploid, large-scale survey, one allele is deleted and the other is placed under repressible Tet promoter PMID:14507372; null, heterozygous diploid, large-scale survey PMID:17604452; 3 more
- CAALFM_C500170WA: null, haploid, large-scale survey, synthetic complete medium (SDC), 30 deg PMID:30377286
- CAALFM_CR10130WA: null, haploid, large-scale survey, synthetic complete medium (SDC), 30 deg PMID:30377286
- RAD16: null, haploid, large-scale survey, synthetic complete medium (SDC), 30 deg PMID:30377286; repressible, homozygous diploid, large-scale survey, under repressive conditions PMID:34764269
- CAALFM_C103580WA: null, haploid, large-scale survey, synthetic complete medium (SDC), 30 deg PMID:30377286
- POL93: null, haploid, large-scale survey, synthetic complete medium (SDC), 30 deg PMID:30377286
- KGD2: repressible, homozygous diploid, large-scale survey, under repressive conditions PMID:34764269
- TOS4: null, homozygous diploid, systematic mutation set PMID:19463063; null, heterozygous diploid, large-scale survey PMID:17604452; null, haploid, large-scale survey, synthetic complete medium (SDC), 30 deg PMID:30377286
- CAALFM_C200230WA (arginyltransferase): repressible, homozygous diploid, large-scale survey, under repressive conditions PMID:34764269; null, heterozygous diploid, large-scale survey PMID:17604452; null, haploid, large-scale survey, synthetic complete medium (SDC), 30 deg PMID:30377286
- CAALFM_C601940WA: null, haploid, large-scale survey, synthetic complete medium (SDC), 30 deg PMID:30377286
- QDR1: null, homozygous diploid, classical genetics PMID:21414038; null, haploid, large-scale survey, synthetic complete medium (SDC), 30 deg PMID:30377286
- MNN41: null, haploid, large-scale survey, synthetic complete medium (SDC), 30 deg PMID:30377286
- OPT4: null, haploid, large-scale survey, synthetic complete medium (SDC), 30 deg PMID:30377286; null, homozygous diploid, systematic mutation set PMID:20543849
- CAALFM_C306700CA: null, heterozygous diploid, large-scale survey PMID:17604452; null, homozygous diploid, classical genetics PMID:21414038
- ADH5: null, haploid, large-scale survey, synthetic complete medium (SDC), 30 deg PMID:30377286; null, heterozygous diploid, large-scale survey PMID:17604452
- TEN1: null, haploid, large-scale survey, synthetic complete medium (SDC), 30 deg PMID:30377286; null, homozygous diploid, classical genetics PMID:20008938
- SER2: null, haploid, large-scale survey, synthetic complete medium (SDC), 30 deg PMID:30377286; null, heterozygous diploid, large-scale survey PMID:17604452
- NUM11: null, haploid, large-scale survey, synthetic complete medium (SDC), 30 deg PMID:30377286; null, homozygous diploid, classical genetics PMID:40531863
- FGR12: null, haploid, large-scale survey, synthetic complete medium (SDC), 30 deg PMID:30377286; null, heterozygous diploid, classical genetics, heterozygous transposon insertion PMID:12773383
- UTR2: null, haploid, large-scale survey, synthetic complete medium (SDC), 30 deg PMID:30377286; null, homozygous diploid, classical genetics, wild-type growth rate PMID:15042589; null, homozygous diploid, systematic mutation set PMID:20543849; 1 more
- CAALFM_C603320WA: null, haploid, large-scale survey, synthetic complete medium (SDC), 30 deg PMID:30377286
- CAALFM_CR01490CA: null, haploid, large-scale survey, synthetic complete medium (SDC), 30 deg PMID:30377286
- HGT6 (hexose transporter): null, heterozygous diploid, large-scale survey PMID:17604452; null, haploid, large-scale survey, synthetic complete medium (SDC), 30 deg PMID:30377286; null, homozygous diploid, systematic mutation set PMID:20543849; 1 more
- CAALFM_C302060WA: null, heterozygous diploid, large-scale survey PMID:17604452; null, haploid, large-scale survey, synthetic complete medium (SDC), 30 deg PMID:30377286
- PLD1 (phospholipase D): null, homozygous diploid, classical genetics PMID:15552646; null, haploid, large-scale survey, synthetic complete medium (SDC), 30 deg PMID:30377286; null, homozygous diploid, classical genetics PMID:11283284
- CAN2: null, heterozygous diploid, large-scale survey PMID:17604452; null, haploid, large-scale survey, synthetic complete medium (SDC), 30 deg PMID:30377286
- DPH5: null, heterozygous diploid, large-scale survey PMID:17604452; repressible, homozygous diploid, large-scale survey, under repressive conditions PMID:34764269
- RIB7: null, heterozygous diploid, large-scale survey PMID:17604452
- SNU114: null, heterozygous diploid, large-scale survey PMID:17604452
- NUP159: null, heterozygous diploid, large-scale survey PMID:17604452
- CHS1: null, heterozygous diploid, large-scale survey PMID:17604452
- CAALFM_C107610CA: null, haploid, large-scale survey, synthetic complete medium (SDC), 30 deg PMID:30377286
- MNN11: null, haploid, large-scale survey, synthetic complete medium (SDC), 30 deg PMID:30377286
- SKI3: null, heterozygous diploid, large-scale survey PMID:17604452; null, haploid, large-scale survey, synthetic complete medium (SDC), 30 deg PMID:30377286
- PRN1: null, homozygous diploid, classical genetics PMID:38790632; null, heterozygous diploid, large-scale survey PMID:17604452; null, homozygous diploid, systematic mutation set PMID:20543849; 1 more
- CAALFM_CR04160CA: null, heterozygous diploid, large-scale survey PMID:17604452
- CAALFM_C304800CA: null, haploid, large-scale survey, synthetic complete medium (SDC), 30 deg PMID:30377286
- CAALFM_C201920CA: null, haploid, large-scale survey, synthetic complete medium (SDC), 30 deg PMID:30377286; null, heterozygous diploid, large-scale survey PMID:17604452
